hemophilia B
Rattus norvegicus, Alliance of Genome Resources disease annotations

A hemophilia that has material basis in Factor IX deficiency, which makes coagulation much more prolonged. The disease is inherited as an X-linked recessive trait.

Identifier: DOID:12259
Synonyms: Christmas disease; congenital factor IX deficiency; congenital factor IX disorder; F9 deficiencies; F9 Deficiency; factor IX deficiencies
Parent terms: is a hemophilia; is a X-linked recessive disease; is a hemorrhagic disease; is a Inherited Blood Coagulation Disease; is a Coagulation Protein Disorders
Evidence codes: IEA electronic annotation

Associated genes (2):
- F9 (coagulation factor IX): implicated via orthology, IEA based on F9 (Hsa), F9 (Mmu)
- F2 (coagulation factor II, thrombin): implicated via orthology, IEA based on F2 (Hsa)
